Organism: Homo sapiens
Source: Harmonizome dataset GeneRIF Biological Term Annotations
Set type: biological term
Association: gene-biological term associations from literature-supported statements describing functions of genes
Measurement: association by literature curation

Genes (11):
BRAF, CDH1, CSRP1, DKC1, FGF2, KRAS, LTF, MLH1, S100P, SLC46A1, WNT5A

Gene set: bisulfite
